Organism: Macaca mulatta
Source: Gene Ontology annotations
Aspect: biological process
Evidence codes: IEA electronic annotation; ISS sequence or structural similarity

Genes annotated directly (3):
- CORO1A (coronin 1A): involved in, IEA
- FCGR3 (Fc gamma receptor III): involved in, ISS
- VAMP7 (vesicle associated membrane protein 7): involved in, IEA

GO term: natural killer cell degranulation
The regulated exocytosis of secretory granules containing preformed mediators such as perforin and granzymes by a natural killer cell.
Identifier: GO:0043320
Synonyms: natural killer cell granule exocytosis; NK cell degranulation; NK cell granule exocytosis
Parent terms: is a leukocyte degranulation; part of natural killer cell activation involved in immune response; part of natural killer cell mediated cytotoxicity
